Compound: Oxypeucedanin
Species: Homo sapiens
Database: Probes & Drugs

Targets (4):
- ALDH1A1 (aldehyde dehydrogenase 1 family member A1): biochemical pActivity 4.4
- THRB (thyroid hormone receptor beta): biochemical pActivity 4.15
- POLB (DNA polymerase beta): biochemical pActivity 6.0
- KDM4E (lysine demethylase 4E): biochemical pActivity 4.5
